Relations of Homo sapiens UROD in curated interaction databases, through Pathway Commons

UROD interacts with ACE2 (BioGRID) [PMID 36057605]; APEX1 (BioGRID) [PMID 28986522]; BAG3 (BioGRID) [PMID 23824909]; CHD3 (IntAct/BioGRID) [PMID 21900206]; CHRAC1 (BioGRID) [PMID 22863883]; CPNE5 (IntAct/BioGRID) [PMID 28514442, 33961781]; EGFR (IntAct/BioGRID) [PMID 20029029, 31980649]; FAF1 (IntAct/BioGRID) [PMID 21900206]; FBXO7 (BioGRID) [PMID 27503909]; HMGXB4 (IntAct/BioGRID) [PMID 21900206]; HNF1A (BIND) [PMID 14988562]; HNF4A (BIND) [PMID 14988562]; LRATD2 (IntAct/BioGRID) [PMID 25416956, 31515488, 32296183]; MOV10 (BioGRID) [PMID 22658674]; MTAP (BioGRID) [PMID 22863883]; MYCBP (BioGRID) [PMID 26344197]; NME1 (BioGRID) [PMID 22939629]; NXF1 (BioGRID) [PMID 22658674]; PHKA2 (IntAct/BioGRID) [PMID 32296183]; PILRA (IntAct/BioGRID) [PMID 32296183]; POTEF (IntAct/BioGRID) [PMID 26186194, 28514442, 33961781]; PPID (IntAct/BioGRID) [PMID 28514442, 33961781]; RUNX1 (IntAct) [PMID 35914814]; TIPRL (BioGRID) [PMID 26344197]; TRIM67 (BioGRID) [PMID 36215168].
UROD interacts with TSSK3 (IntAct/BioGRID) [PMID 32296183]; VCP (BioGRID) [PMID 29540532]; VIM (IntAct/BioGRID) [PMID 21900206]; WDR45B (BioGRID) [PMID 26186194]; ZRANB1 (BioGRID) [PMID 35944360].